Organism: Homo sapiens
Source: Harmonizome dataset DisGeNET Gene-Disease Associations
Set type: disease
Association: gene-disease associations curated from genetic association studies
Measurement: genetic association by data aggregation from genome-wide association and other genetic association studies

Genes (21):
APAF1, BCL2, CCL21, CFP, CSF2, CXCL10, DLL1, LAT, MYH7, NAGS, OAT, PSMB6, SLC3A2, SLC7A2, SLC7A5, SLC7A6, SLC7A7, SLC7A8, SLC7A9, TLR4, YY1

Set: Lysinuric Protein Intolerance
Lysinuric protein intolerance (LPI) is a very rare inherited multisystem condition caused by distrubance in amino acid metabolism. (Orphanet Rare Disease Ontology, Orphanet_470)
Link: https://www.disgenet.org/browser/0/1/0/C0268647
